Pathway: BIOCARTA_HBX_PATHWAY
Species: Homo sapiens
Database: MSigDB C2, Enrichment Map gene sets

Genes (7):
- SOS1 (SOS Ras/Rac guanine nucleotide exchange factor 1)
- HRAS (HRas proto-oncogene, GTPase)
- SHC1 (SHC adaptor protein 1)
- LAMTOR5 (late endosomal/lysosomal adaptor, MAPK and MTOR activator 5)
- GRB2 (growth factor receptor bound protein 2)
- CREB1 (cAMP responsive element binding protein 1)
- PTK2B (protein tyrosine kinase 2 beta)
